# trr (trithorax-related)

Organism: Drosophila melanogaster
Source: ChIP-Atlas target genes
Method: ChIP-seq peaks within 1 kb of the transcription start site, averaged over public experiments; at most 1,000 genes are listed

Genes ranked by mean peak score (1000):
ORY, CG14535, lectin-28C, CG9171, CG7120, CG8675, shps, CG8861, CG16964, CG32196, Pu, CG4286, CG31915, Cox11, D19B, CG43293, Dolk, Tektin-C, Tsen15, ics, Polr2F, CG11629, Git, Elp2, CG15025,
CG15563, Task6, Pldn, CG14135, rib, CG17544, hoip, Pka-C1, CG15279, spg, Apc, Ppa, CG31798, CG10492, Rnb, Drice, CG30338, CG1902, D19A, CG7386, robo2, ScpX, CG17597, Tlk, Rala,
Eip63E, klar, CG9932, apt, IntS6, Rtel1, BNIP3, fwd, CG12581, emc, caps, JMJD4, Rbfox1, so, jing, PAN3, Ptp99A, loaf, pnt, mor, Hel89B, dpr16, mtgo, Trc8, Camta,
opa, mIF2, Ptx1, CenG1A, Gem3, CG32061, mthl14, E(bx), mld, ush, Sema1b, Hsp70Ba, CG30015, ced-6, skd, Vha16-1, Trim9, lilli, sty, pdm3, unc-5, ro, T48, tsh, pum,
Polr2K, Tb, Mnr, nero, CG1910, cg, ftz-f1, sgll, CG2993, retn, hay, CG42536, CG42535, CG34001, beat-Ia, CG6638, CG43078, CG34136, CG2747, CG15093, ImpE3, CG10903, CG5767, CG34005, rut,
CG43867, RpL30, smg, CG5087, Eip75B, Snx27, cv-2, alpha-Man-IIb, lbe, nej, mRpS26, CG13698, Rho1, CG8414, MtnA, CG8500, sdt, kek1, Argk1, E(Pc), Wdr62, CG6154, Ald1, Mekk1, Tpr2,
Vha55, Snx3, Psc, CG5910, cnc, lectin-22C, Su(dx), trh, CG5386, Jasper, CG15528, Gdh, Sar1, Hnf4, Lim1, bma, ap, cpo, CG42788, mam, Pino, otp, tio, Tm1, Pgant1,
Stacl, CG30472, Eip78C, CG3703, Su(z)2, Socs36E, CG17681, CG32486, sr, dco, IM18, Eglp1, CG43209, CG42560, CG42559, CG10332, Glyp, CG4259, lola, Toll-7, Hers, grn, Ste12DOR, CG42724, CG10286,
dally, lap, CG10055, fsd, Pex13, Tpst, CG46311, Sema2a, klg, nolo, mrt, Svil, Syn2, caup, bab2, jim, CG42711, Dhc64C, CG34353, AcCoAS, mtSSB, L, inv, CG1354, LeuRS-m,
CG2790, CG12851, Sap-r, tara, Ubc6, InR, CG9896, Der-1, fipi, CG3294, tral, sti, ey, par-1, alc, heph, CG3748, osa, shakB, CG8788, CG44286, Glut4EF, IP3K1, BTBD9, Atg8a,
ClpX, hth, Abl, oc, Vsx2, Cka, Kdm4B, Myo31DF, CG6094, Cpr, Hr38, Esyt2, Hr39, CG31626, Vha68-2, raw, HP1D3csd, Mmp2, SoxN, CG4629, Galphai, seq, CG17724, Rbp9, LpR2,
kek3, CG43711, Tob, COX7AL2, Octbeta3R, Meltrin, eyg, Oseg2, scny, wnd, CG2924, jdp, CG10600, ps, MESR6, CG6231, trbd, dmt, CG10011, PDCD-5, MED10, Hsc20, Hrs, btd, CG6073,
gro, Sox21b, side-II, blow, ktub, MEP-1, ph-d, Nlg3, tmod, Exn, vg, CG2224, CDase, TER94, CG13739, Calx, fz, eIF3b, Patronin, sut4, CG2269, lace, SMC1, Hsp68, esg,
Pdp1, sca, spirit, CG12065, 18w, lbl, pb, brk, CG2082, Mef2, C15, bchs, CG7518, CG44194, CG17327, cib, Tdg, Pur-alpha, daw, CG7058, Diap1, His4:CG33909, His4:CG33905, His4:CG33903, His4:CG33901,
His4:CG33889, His4:CG33887, His4:CG33885, His4:CG33883, His4:CG31611, Eip74EF, en, Pect, CG16972, cad, RapGAP1, NaCP60E, CG5196, toy, Fib, CG3085, aop, CG17746, mRpL13, CG10602, Tet, noc, CG4678, His3:CG33866, His3:CG33863,
His3:CG33860, His3:CG33857, His3:CG33854, His3:CG33851, His3:CG33848, His3:CG33845, His3:CG33842, His3:CG33839, His3:CG33836, His3:CG33833, His3:CG33815, His3:CG33812, His3:CG33809, His3:CG33806, His3:CG33803, His3:CG31613, for, CG18135, IA-2, DIP-epsilon, CG13982, Pxt, tun, fy, emb,
CG8249, baf, Sema2b, Snoo, CG7231, CG3860, alt, CG7655, EcR, dac, Sox14, Hr96, EMC6, CG7991, Lmx1a, CG34370, phtf, pyr, UQCR-Q, CG11899, Hsp70Bbb, CG34130, gce, RpL7, Ripalpha,
Ten-m, mirr, Unc-76, SpdS, Ogdh, Calr, CG12236, sNPF-R, Hsp70Bc, stl, CycB, CG34354, Lac, CG9175, pico, PyK, Polr3F, CG1146, Ziz, Gdi, Klp64D, Cyt-c1, CG13896, CG14186, Rfx,
His3:CG33830, His3:CG33827, His3:CG33824, His3:CG33821, His3:CG33818, Nup205, CG12605, disco, CG8306, omd, flfl, CG32647, CG14657, mRpS16, DIP-gamma, Sec61alpha, Tsp86D, SelR, CG4168, Mettl3, KrT95D, E5, px, RpL18A, MESR4,
mlt, dve, ash2, ppk8, Lar, crc, Mondo, CG16903, pxb, gpp, Dmtn, ATP8A, Rtnl1, Stim, CG8924, shep, Pcif1, Obp28a, AGO1, CG3548, ATPsynF, zf30C, dpr17, Pde11, N,
cnn, dpr20, Eaf, Lmpt, Fer2LCH, Fer1HCH, RpS28a, Mgat2, CG33523, Axn, Gpdh1, bbg, Men, Or88a, CG12402, Pcd, CG34296, mRpL53, Ets21C, CG33155, SCaMC, Eip63F-1, mei-W68, KaiR1D, CG42524,
Pglym78, CG11882, Octbeta2R, Hsp70Bb, msn, RpL8, Atpalpha, Uba1, CG5455, vkg, hppy, trv, spri, shot, Liprin-gamma, dnt, dpr10, Gfrl, unc-4, JYalpha, CG31688, crol, Tsp42Ee, Tsp42Ed, p38b,
CG9008, Mpcp2, CG43246, salm, mus101, Mrgn1, dpr12, Nup50, Asap, CG6966, THADA, Tpi, CrebB, kay, Rbp6, CG10939, Akap200, Pdk1, Dr, unk, Cdc14, capu, SNF4Agamma, aus, Golgin97,
mtd, CG9547, CG1090, tai, CG3640, CG13594, fok, Vsx1, Ip6k, toc, ZnT41F, CG11362, chb, Zmynd8, beat-IIIc, snRNP-U1-C, gukh, GstE12, Nup153, CG9784, CG4293, Appl, kra, Lk6, gish,
alph, CG31041, Nedd4, CG33170, CG33169, scrt, RpS17, MTF-1, Dscam1, bi, SecS, bel, nerfin-2, bin3, gogo, DIP-alpha, colt, HINT1, Fife, Drl-2, pre-mod(mdg4)-AD, mthl10, tna, RpL14, Nelf-E,
CG42673, PXo, CG46244, Aps, skl, beat-IIa, CG17839, Syt12, Myd88, mfr, Tsp66E, Sur-8, NSD, BOD1, bru3, Dys, Plc21C, nsl1, tey, Sesn, CG46429, His2B:CG33904, His2B:CG33898, His2B:CG33896, His2B:CG33894,
His2B:CG33892, His2B:CG33890, His2B:CG33868, c(3)G, Ppcs, Acyp2, bun, CG33299, tacc, Jupiter, CG44153, CG42784, pinta, fru, CG17378, CG44625, CG11099, rdx, Ufd1, NaPi-III, CG11791, crp, ast, S, CG11964,
jumu, RpL23, CG13531, ssp3, corto, Tfb5, CG31917, RpS29, CG42541, dup, SRPK, htk, Naus, CG34279, Ih, RpL41, Abd-B, CG42446, CG17931, fred, CG32407, tay, park, Targ3, elB,
dati, Ilk, CG31038, Trmt112, nclb, CG30016, CG8036, CG13891, Tep4, stet, jar, CG46308, Mob2, galectin, CG5290, RabGGTa, CG13398, Tmtc1, Timp, mge, Reg-2, nrv3, 5-HT7, Nrx-IV, DIP-theta,
Rubicon, AMPdeam, ctrip, Eip93F, rhea, CG11815, brat, CG8155, Arf6, Ptpmeg2, CG11961, CG34459, Dh44-R2, p, mRpL47, Kdm3, CG8176, KP78b, KP78a, shn, E(spl)m3-HLH, cyst, Orp8, RhoGEF3, Unc-115a,
Rgl, whd, rdgA, Dfd, Drgx, Rab26, ETHR, CG1504, side-VIII, CG30060, CG14478, loco, beat-Va, cno, CG3358, LUBEL, CG43255, CG6424, sgl, CG6163, Dll, RpS21, CG32264, CG8547, kek2,
pHCl-1, hry, Hex-A, eIF4G2, CG33111, CG45263, Teh3, wech, CG31522, CG6051, CG1998, CG10357, Set2, dpr8, mus312, mrva, CG42307, CG13502, ball, His2Av, REPTOR, Pka-R2, CG11883, eIF3l, smash,
grim, Sap47, Pfk, hoe2, Sgs1, Col4a1, Sin3A, Usp15-31, Snp, CG13501, CG6044, Sgt1, nvy, Dpit47, CG7137, Adf1, cpx, CG2991, Gpo1, CG5758, CG13204, tim, Inos, aqz, CG4364,
Oatp74D, CG6333, CG4297, Toll-6, CG32195, egl, Ppt2, Ac76E, Bicra, retm, frj, acs, MCU, CG34250, mad2, sba, Sirt1, DnaJ-H, CG31141, pnr, RasGAP1, CG46315, ea, CG6236, trn,
Dlg5, CG4970, bru2, nAChRalpha7, CG44624, Drat, Daxx, sd, PhKgamma, Baldspot, bor, asun, dbr, Ca-beta, zfh1, mago, Tmtc3, Or63a, CG34025, DopEcR, wwk, Lnk, dpr3, Polr1D, grsm,
Spc25, salr, grp, CheA56a, CG9988, CG30122, Sirt2, CG4360, CBP, CG8927, CG43795, CASK, ph-p, CG46385, bowl, Dif, H15, sbm, lute, Cbl, nxf4, Cyp12b2, Ubc10, CG5033, CG43219,
CG1142, mts, Sdc, Rack1, csw, Npc2a, Got2, Akt, side, mub, plum, spz, Galphao, dpr9, Etf-QO, sif, chrb, CG13054, Ae2, Act5C, CG7920, wg, His4:CG33899, His4:CG33897, His4:CG33895,
His4:CG33893, His4:CG33891, CG16798, Fmr1, eys, CG30419, Hs3st-A, Ntf-2r, prage, CG33144, CG12054, CG15117, rno, mri, scramb1, CG5674, Dsp1, jvl, cana, nub, CG42450, Sfp26Ad, gcl, RpL23A, Gyc76C,
CG42637, CG14767, cu, CG43736, eff, CG42340, CG3918, CG42540, CG12128, eIF3a, CG1074, simj, Con, Tbh, vig, fkh, tup, hig, Pits, SP555, CG14042, CG5644, sax, Nop17l, hbt,
Adar, CG7692, Cftr, CG13096, tow, scrib, Nmdmc, Mst85C, ATPsynC, Chd64, srp, nemy, Sik3, Gycalpha99B, CG7582, CG3164, spi, beat-VI, CG11788, CG10444, smog, jigr1, ttk, ome, hts
